Organism: Homo sapiens
Source: KEA3, Cheng.PPI library
Content: binding partners compiled by Cheng and colleagues

Interacting proteins (12):
MAP2K5, RIPK1, DDX21, KRT78, SP1, CDC42, RPL3, BRIX1, CDC42BPA, RPL35, DCD, PYGM

Kinase: CDC42BPB (CDC42 binding protein kinase beta)
